posterior cone cell
Drosophila melanogaster, FlyBase phenotype annotations (phenotypic class, or the anatomical structure affected)

Posterior cone cell. It is a mirror-image of the anterior cone-cell, but does not abutt it.

Identifier: FBbt:00004194
Parent terms: is a cone cell

Genes whose perturbation gives this phenotype (1):
- B-H1 (BarH1): B-H1<sev.PH> PMID:9705222
